Organism: Mus musculus (genes given as human orthologs)
Source: Harmonizome dataset Allen Brain Atlas Adult Mouse Brain Tissue Gene Expression Profiles
Set type: tissue
Association: gene-tissue associations by differential expression of gene across tissues
Measurement: gene expression by in situ hybridization

High expression (1017):
RSBN1L, CAPRIN2, RDH14, TEX44, NEU2, CDH1, CFAP45, FCRLA, AFP, EFCAB9, ANGPT1, CCNC, ZSWIM2, HUWE1, KDELR2, KRT8, EDNRA, CLEC1B, PUSL1, TSPAN32, RPS2, SLC17A9, GPR50, CEP170, AASDHPPT,
LY96, APOA5, GPR101, DAPL1, YY1, RCN2, IL4R, MAPK15, LAPTM5, OXT, MZF1, TMX4, UCN3, CR2, VAX1, SIGLECL1, GRAP, SIM1, IFNE, TMED3, PRPF4, GOT1L1, NAPEPLD, COMMD8, LRRC36,
SETD5, TRIM45, SNX14, AHCY, SLC35B1, SEMA6C, DNAH9, ERN1, DNAJB9, SULT6B1, BAHCC1, DYNLT4, FIGN, TENT5A, RPN1, DYNLRB1, ZNF667, AMHR2, MARCHF7, TBCK, CAMSAP1, RPL35, HYOU1, GNAT1, ART5,
SLC33A2, GRTP1, EXOSC6, GART, HSP90B1, PYROXD2, SLC41A1, FOXD4, ALG6, LIMK1, SGMS1, PTPN11, FKTN, MAGEH1, AOAH, NKTR, KLHDC8B, MTERF3, DNAJC10, TMX1, SNORC, NPHP3, ZNF280D, MEMO1, TBC1D8B,
OR8H1, CFAP52, DEPDC1B, RGS5, SURF4, GJD4, XBP1, SARAF, AMY2B, RS1, ZIC4, CCDC180, GNS, GPLD1, SLC37A1, KCNQ1, BLTP1, PCSK1, NOG, EED, MICOS13, ESR2, KDM5A, ACSM5, SLC49A4,
TMEM222, ZNF25, FAM20B, CCR4, BIRC3, RPL31, CFAP43, PSMB4, TAF4B, LY6G5B, GLG1, TTLL8, SAMSN1, C1D, ZNF519, PABPN1, CLCN5, CSF3R, ACADSB, EXOC3, SLF1, RPS15A, PSEN1, ECE2, ATG5,
PPP1R18, RPS3, ATP13A5, SEC61G, HM13, CYP2J2, PNPLA1, ACAP1, CGREF1, LMBR1, KCNH6, C1orf54, NUP205, MRGPRX3, CEBPA, PDXK, NDUFAF8, DPYS, HPRT1, RBM6, FIS1, KCNMB1, PNMA5, ENDOG, B3GNT1,
PCDHA11, SASH3, ZNF267, CBLN4, OTP, AIDA, THSD7B, GTF2H3, EPHB3, CCDC82, ARHGAP4, ATE1, PRMT6, IGSF23, DTYMK, KCTD10, ARMCX1, ASL, ADGRG1, KCNA5, ACADS, AGBL3, ADAM21, PLCD3, WTIP,
GALR1, MARCHF9, FLT3LG, ANKRD1, CTNNA3, TMEM126A, HMBS, ECI2, ERP29, CLIP2, RPL10, SST, SPCS2, CFAP54, TP53BP1, MAP2K3, YOD1, CLDN5, AVP, SPATA24, ERCC3, HMMR, DHX40, DNAH14, KCNK7,
TRMT1, BCL3, QPCTL, HAP1, CASKIN1, MMP20, UFL1, PYGL, BNC1, FRAT1, MAK, SEC61B, FGR, SNAPC1, MYEF2, CNGA4, ADSS2, A1BG, DISP3, ABRACL, RDH10, VTI1B, MARCHF1, IFT172, CD93,
CREB1, ATP13A4, FAM120C, AGMO, TRO, TMEM176B, SLC13A1, SMARCA5, SPINT2, IQCB1, FXYD6, MRGPRE, POPDC3, ELF1, UQCC2, GLB1L, ZMYND15, CBX7, TGIF2LX, ADRA2A, TIA1, PEX12, RBBP6, REST, CHORDC1,
ARL4A, GJA1, CCL24, NRSN1, GPX3, TM7SF3, ORMDL1, ATG4A, ZNF362, IGSF8, ZMYM5, PLA2R1, CADM1, POT1, ITGA8, LRRC72, GNL3, CERS4, UMPS, DOP1A, IGSF6, SETDB1, BTNL2, CERS5, DEFB116,
TRA2B, C3orf18, LOC728763, ARHGAP27, FOXJ1, NEMP2, ICA1L, PRMT1, ANKRD24, SLC7A1, SLC13A2, HNF4G, CSPG4, MFSD2A, CRLS1, RIMKLB, ASCL2, ITIH3, IFT52, AGPAT1, FHL1, OPRM1, DNAI3, C5, RRP7A,
RAC2, CUTC, TNFRSF14, ACADVL, ZC3H10, CDH5, PSPN, TMOD3, IL36R, AATF, ALOX12, ETFA, AS3MT, CBX1, PGRMC2, PGRMC1, DDX39A, SLC13A5, MUC15, ALX3, GDPD3, INTS8, NEU4, DAB2, DCAF7,
SOX17, NHLRC3, LRRC15, CLCA2, CPA4, WDR86, SULT2B1, UBE3D, ATAD5, MAMSTR, MMGT1, BHLHE23, PPP1R14C, CERS1, LSM12, CLCN7, WIPI2, MAJIN, DIS3, TMPO, CAPN6, GFI1, DNAH1, RPS11, N4BP1,
RGS11, EPO, HSPA5, NONO, HACL2, SPAG16, TBC1D32, MDC1, VSIR, ARSK, IFT27, A3GALT2, SRP72, TWIST2, RXFP2, CYP21A2, MAGOHB, F8, RPL19, SIN3B, CD38, MCM7, GOLT1A, STARD3NL, METTL25B,
ADAMTS12, NMUR2, DNAJC11, FADS2, SSU72, MAN2C1, HSPA13, GPR17, RAD54B, TNFRSF8, RAB9A, RUFY4, BSCL2, ARHGAP19, GUF1, CPSF7, DEDD, LBX1, C5orf34, ATOH1, ZFP57, PDSS1, GPAT3, CFAP206, SRPK3,
NTPCR, EDC4, MORF4L1, SLC7A5, ALDH4A1, TMEM54, ADAMTS20, MAP3K21, CFAP100, IFNLR1, MBD6, PGAP1, CDH16, SSR4, BBS4, USP22, RPL27A, RAB3B, ZMYM3, PPAT, NFS1, PAOX, DDX50, NALCN, ZBTB26,
CASP6, ODAD4, PLD3, MYOCD, CTXN2, SPAG7, SCAF11, NTSR2, SRCAP, HESX1, ARHGEF40, PRRT4, FBXL2, SPEF2, CDK5, NDUFA2, CD300LB, CANX, MESD, ATG2B, AMIGO3, CRH, OIT3, PMCH, PDIA3,
IFT70A, GNAI2, MRRF, SSR2, NIPAL3, PTP4A2, ASTN1, INS, GPR146, CNN2, PCDH17, NFKB1, GLP1R, PEMT, LRPAP1, LSM3, CRTC3, ATIC, NOVA1, TLL1, LPP, TTC12, GABRG1, RPS12, ILK,
PGLYRP3, HORMAD1, LIPK, COL4A3, RNPC3, KLKB1, MLST8, NAA20, NOTCH4, NGB, WDFY4, SLC25A10, GET1, SCNN1A, WSB1, RAD1, NCAM1, NDUFS6, ABAT, SEC61A2, RETREG1, TIAL1, ZNF593, VAV1, ABCD1,
MRNIP, RNASEK, PDE6H, RALBP1, PTH1R, PNMT, ZFP64, TSLP, P2RY14, FSCN2, PACC1, AKAP8, CIMAP2, RABAC1, SAR1A, KLK12, COLEC10, GNL3L, PROM1, SRD5A1, UNC80, FAR1, OTOS, SLC40A1, PRKRIP1,
RPS8, ALG9, ACVRL1, CTSV, ZDBF2, SSH3, TAF1, PPM1M, GLB1, FBXO10, TRAF3IP2, PLPP7, TARBP2, MOSPD2, SLC5A12, CCL17, NDUFA5, ALDOB, LRIT2, GYS2, TMEM273, IL27RA, ITGA2B, PCDH18, GP1BB,
AKAP1, TMED1, SLCO6A1, TRHR, MC4R, EPCAM, BCAM, ANAPC5, SAV1, TKT, MOSMO, ICAM1, ADGRE5, SSR1, CLCA4, BUB3, RHBDD1, HPN, ATP6V1C1, ELP2, ALDH3A1, ANKRD65, ARG2, RPS19, PPWD1,
HCRT, BHMT2, ATXN7L3B, STARD4, VPS33A, PRPF6, C5AR2, CLPSL2, RXFP3, CACNG4, CRISP2, RNASE9, VKORC1L1, CFAP58, USHBP1, EEF1D, ANAPC4, OR2T1, STX3, LRRC46, OSBPL9, NUDCD1, N4BP2, TMEM9, ALOX15,
GTF3C2, P4HB, DNASE1L3, CLVS1, AKR7A2, OSBPL1A, UBL7, NIPSNAP1, ADISSP, PIGV, TMEM71, SND1, EFCAB5, BLOC1S2, TOM1, UBE2H, OPRK1, SPEF1, EPHX2, PITHD1, KMT2E, CDADC1, TSLIG2, DICER1, CYC1,
ERICH1, KLF4, C14orf39, TMEM175, PUS7, ATP8A1, ASCC3, LTBP4, SLC44A2, SENP8, CCSER1, TMEM164, CLPP, FAM220A, CDK4, REV3L, SPINK5, CRYL1, SLC68A1, NLGN3, TGFB1, TRAM1L1, TMEM119, RAI14, BAIAP3,
DHRS9, NAA35, POLB, TTPA, TMEM106B, TM2D3, MYCBP2, TRAPPC6B, RCN1, FHL5, NR5A1, CUBN, ZSCAN21, LFNG, GLT6D1, SEMA3D, TNRC6B, PDIA4, AKT1, SRSF1, DNHD1, ZNF652, PDCL3, ZPBP, NPEPPS,
PAPOLB, EMC6, GSX1, GABRQ, ZNF639, TMEM106C, ADH4, FER1L5, SLC39A11, USE1, DAP, ZNF407, SLX9, TMED10, CD99L2, YARS2, NYNRIN, MACROH2A1, RBM4, SYCE1, RSPH3, CNFN, IL15RA, RAC3, SLC38A11,
ANKRD27, ATPAF2, PTPRH, CLEC12A, PAWR, ADH5, ZNF692, KLHL18, PDZK1, KIF26A, PRR16, PLOD2, SLIT2, POLDIP3, DOHH, PLEKHA8, HERC2, MRPS34, OR7A17, CHRM5, EPB41L4A, HOOK2, GEM, GSTM3, ZMIZ2,
FXR2, ASB15, CALCR, LOC100507656, CAAP1, DNAH5, RPL23, TMEM212, RPL18A, SLCO1A2, ASB4, UBE2D3, FIGLA, TMEM41A, UCP1, ZNF408, HAUS6, TNFAIP3, CHML, KISS1R, ULK3, PTOV1, MYCL, OBI1, MAGEB16,
MAGEL2, PRMT2, NLRC4, ZKSCAN3, TSPAN10, RAB9B, SENP6, HACL1, EIF4ENIF1, RBM5, AAMP, LONRF3, LY6H, ILF3, GABRG3, MTNAP1, NENF, HCN3, SOD1, SLC9A3, DENND1B, TSR2, CSNK1E, PRSS37, ISCA1,
NGF, BCAP31, TP53, ISL1, KIAA1328, TTC27, MAT2A, LGALS8, SELE, RPS10, UNC45A, AVPR1A, SYT4, SEC24D, ARRDC1, BMP4, ZMYND19, PTBP2, IPO8, PDGFRA, F2RL2, MYD88, BEX4, IL13RA2, NNAT,
DACT1, BCL10, GP9, SRSF2, POLR1H, DLK1, BAK1, ONECUT1, LRFN5, TNPO1, RNASE2, TIMM50, PGF, CNDP1, ATF7, KLHL22, AMFR, PLPPR1, UBE2E3, ARNT2, MAP1S, MCFD2, DUSP22, SLC10A1, WDR45,
NR0B1, GPM6A, TRPC5, NEURL3, RBM45, TH, GTF2H2, CDC14B, COL15A1, NCOA5, GALNS, PCSK1N, RAB39B, GGCX, EIF3I, HCAR1, DOCK6, ZBTB35, DDR1, SLC67A1, PCDHA3, PARP8, GALR2, ZC4H2, GSC,
CHST3, CDH24, TACR3, CHD1L, BPI, UMOD, POU2F2, NSG2, OR51B6, GPRC5C, SLC26A1, MAFK, COX18, C19orf44, ALDH1A3, CCDC146, SPECC1L, TACR2, UBAC1, RPL11, SWSAP1, CHID1, ITPK1, GPR180, ERO1A,
KIZ, SLC1A4, ZFYVE16, OR13C8, TAAR9, WDR11, C1S, CAPS2, OXSR1, DONSON, SOX11, UCKL1, PRELID1, NTAQ1, TMEM52, ZNF423, SEM1, MANSC1, SIX3, COL22A1, RHBDD2, P3H3, UFSP1, NKAPD1, MAOB,
BMP10, TXNDC5, GMPS, C16orf95, TMT1A, LY6D, GPS1, NUP210, CYP4F22, MST1, BEX1, POFUT4, ANKRD2, MORC3, CD163, PRR23A, GNA12, PRPF19, SPAG6, SRXN1, HNRNPH1, PKD2L2, POC1B, GRIK1, TRIM17,
CARTPT, TXNDC11, RELN, UTS2, MRGPRX2, SENP7, FGGY, FNDC9, MR1, ZFR, OGFOD1, MMP25, SPMIP9, PAXX, PAM, TMEM238, SPG7, AMT, PRPF18, CACFD1, RPL37A, SCG2, KCTD18, ANKRD13D, VPS4B,
SUPV3L1, PCDHA1, ABHD8, THAP4, ASNSD1, SMAD5, TRIM63, SF3A3, RPL14, EGFR, SLC17A4, PLD5, GTF2I, EPM2AIP1, RFX6, P4HA2, MOB1B, CSPP1, UPK3B, B4GALT4, ESR1, CRB1, RGS10, FGF7, BANF2,
ERP44, RP2, GP2, TMEM67, HTT, EFNA2, CUL1, GPR141, TAS2R31, MKLN1, COX7A2, QNG1, NFATC3, BBX, YBX2, PRC1, MS4A8

Low expression (577):
ZBTB43, CBY2, MFSD8, PRKD2, CPA2, KLHL6, CCDC174, FAF1, CLIP1, TTLL6, MLXIP, APAF1, HSPB1, IER5, IKZF5, PEX26, NAPRT, ZNF710, CYB5D2, HLTF, HMGCL, SPIC, PLSCR5, PRXL2C, CTBS,
OSR1, ERF, TBC1D22A, PXMP4, SKIC3, SERTAD3, MAMDC2, TAS2R14, OAZ3, TRIM38, TMEM42, RNF182, LACTB, NETO2, MKNK2, DIO3, C19orf67, TAF2, RAB11B, ERICH6B, ARL6IP6, APOBEC2, POP1, BRI3, MARK2,
A4GNT, ACSM4, FSIP1, HOATZ, RXFP4, OR6B1, REN, INTS6L, ITGB4, RTL4, AUNIP, CLEC12B, LRRC56, AADACL4, SPECC1, KLC3, BIN1, POLR2H, CHD9, ACTRT2, OCSTAMP, GPR150, EXOC2, SMAD6, GNA13,
SLC22A25, CCL13, SPATA3, MMP2, HK3, DNAI1, CFAP251, UBE2B, FKBP7, MYO6, ARHGEF19, TMEM253, RPF1, LAMTOR3, ATG14, TFDP2, ARHGAP15, RANBP17, GPR18, FAM219B, NIFK, VNN1, SIAH2, RRP1B, FBXW9,
OSTF1, SIGMAR1, KLHL31, TEP1, ANKLE1, RBM46, ESCO2, TBR1, CABCOCO1, HYAL2, ABCA6, PGAP3, CPLX3, CANT1, ARMC3, CCNI, INSM2, ABCC1, C6orf163, HAPLN1, HSD17B1, CD14, CLEC4F, HOXB9, TMEM37,
PTAFR, ECM1, LRRK1, POLR3G, TGFBR3, B4GALNT3, ZNF316, PTPRE, SLC37A4, ZIK1, SMAD3, TCAF2, UBR7, UPK1B, CRB2, ATG4C, ORC1, CD40LG, MRPL46, HOXD1, C16orf86, ERI2, XPOT, TUSC1, S100A14,
EPHA2, TEX12, MUTYH, MYOC, LRRC39, PLK1, IMP3, EPOP, MCM5, GXYLT2, RAB23, SEMA3E, STAB2, SLC7A2, PRM3, UEVLD, TMEM60, MAN2A2, MPP7, EQTN, DUOXA2, CFL1, BACC1, EIF5B, SP7,
C11orf86, TIPRL, SYNDIG1L, KLHL27, POLR1B, ITPKA, PRR14L, MARCHF10, GCDH, SOFU1, GTF2E2, MAGEA10, DIRAS2, EFL1, NOL8, ZNF22, KLHL41, C9orf43, ZWILCH, PDZK1IP1, ACTL7A, DFFA, CCR7, ZBTB18, CCDC93,
SCN4B, RBM20, ZDHHC3, CENATAC, BRPF1, CXCR6, HPD, JAKMIP2, GPR143, KIF17, POLR1F, TALDO1, SAXO4, HSPB2, MRPL33, C19orf18, TIRAP, PLPP6, TLX3, SLC4A10, TTC23, PPIE, COL8A1, DEF6, LPCAT4,
OLIG2, PABPC1L, ZNF613, WDR19, SLC25A53, ZBTB45, SGMS2, ENTPD7, MAN2A1, UBXN11, TMED5, ADAMTSL5, MYO5B, FLT4, TBP, ACTR6, TSLIG3A, TOB2, TAAR2, ANKRD33B, TRIAP1, SF3B5, RCOR1, TBX19, PSENEN,
SNX17, DOK4, SLC13A4, MAP1A, HNRNPH2, LOC646862, APOA2, C15orf61, CDX4, FANCA, ABLIM2, GBGT1, RABGEF1, TRAF2, ARID4B, NPM2, MRO, KCNAB3, PIN4, TNNI2, PI16, SNF8, LDHC, PRKAG3, NPR3,
TDRP, ZSCAN12, COQ8A, AP5Z1, SOAT1, ASGR1, SLC36A3, SLC30A8, POLR2J, RRAGD, TAS2R38, CHAD, NR4A2, POU2F3, DPM2, OR2C1, AIRE, PEX5L, TCEAL5, FBXO27, TSFM, PLEKHD1, VTI1A, CRYGD, MIB2,
SPDL1, ICAM4, LCN12, PDLIM4, HDLBP, STMND1, CYP2C8, OR1L8, DHPS, RNF144B, TGFBR2, PLIN3, USB1, LYSET, TMTC2, RTF2, EPPK1, CEP76, NKAIN1, FBXO2, SF3B3, GBP6, MCU, DNAJC28, FAM228B,
TRAF3, ZC3H4, ACBD6, PDZD8, SNX27, SLC41A2, SNX7, AHNAK2, DRC9, SPRY3, CCR1, CHIT1, GML, UBAP1, KCNA3, INSC, FUT1, LALBA, DEPDC1, MSH3, CLN8, GGT6, FPR2, CD7, CD226,
PRICKLE3, SESN2, WFIKKN1, ELOA, CKM, SCN1B, BLNK, ZNF526, DLGAP2, ATP2B2, TEDC1, PTCHD4, ADRB2, MICOS10, UBA1, IL11RA, COPS7B, FBXO31, ARAP3, ATP5MF-PTCD1, CCDC157, RBPJ, BMP6, SOCS4, CCDC12,
DNA2, DDX27, METTL14, COPS9, ADGRF3, PHLDB1, OTUD6B, ARHGAP10, VMP1, RPA3, PYROXD1, TIPE2, GDF7, DUSP28, SEC14L4, SLC26A4, PORCN, CUL2, ALG1, PHLDA2, HEATR3, DDX49, ECRG4, TMEM135, CFAP53,
NRG3, DMAC1, INSYN1, KRT71, TATDN1, POLR3GL, BNIP1, FCSK, CELA2A, SHB, CAMK2G, APOA4, F13B, DPP7, FOXD2, SUCLG2, PINX1, RNMT, RNF157, AOPEP, CCNA1, TNFSF12, ENO3, PWWP3B, ETV1,
PSPH, GLRX3, PIP4K2A, C8B, YKT6, PRKCB, MICU1, SLC7A6OS, TMEM102, TTC9, MCC, SLC6A17, LZTS1, THOC7, SLC35G1, IRF2, ANG, PHF10, GLCCI1, ESF1, EIF3K, SLC35D3, SYAP1, ASPRV1, POMT1,
CSRNP1, PRDM15, PTPMT1, NQO1, MAP7D1, ANKRD33, CPN2, TAX1BP3, TMEM116, GATB, RECQL, FLNC, NIPBL, C8orf33, ACTA1, BCL7B, SRPK1, OTC, PLA2G4B, GNB5, STAT5A, CALN1, CADM3, SMCR8, ANKRD29,
AP1M1, TMEM177, IGFBP6, UBQLN3, HOXB5, GPD1, RBPJL, TBX22, SFTPD, SHARPIN, TTC21B, CIPC, F2RL3, HOXD9, NHSL1, OSBPL7, THEM6, MTHFD2L, PABPC1, LOC100505767, C1orf56, P2RX4, GRINA, RNASE1, SUGCT,
ACTC1, OPA3, LRRC66, FAM3B, ABCB6, NKPD1, ATXN7L3, CFAP70, PSCA, GDNF, FFAR3, PACSIN3, CFAP91, ARL14, SLC7A8, ZC3HAV1, KATNIP, WDR70, LCP2, LPAR2, PLEKHO1, PEX16, FAM163B, DLGAP4, DOK1,
NFAT5, MRPL16, MRPS6, SSC4D, AK9, TAS1R2, AIFM1, ACOX2, DCP2, ZFYVE9, ZNG1A, RIPK1, ZFP37, MOCOS, MYO5C, UBE2G1, NDUFV1, DDX19A, PIGA, ACOT1, LAMP5, SPMIP5, LDLRAP1, LYST, SUPT4H1,
CYREN, IRF4, NLRP12, TVP23A, NR4A1, PYGO2, CD2, HOXC13, RGL3, TMC5, RAMAC, NCF1, HAUS3, MYBL2, MED30, HHEX, RNF19A, ZAR1, PURB, RBM28, SUZ12, DELE1, IGF2BP2, RAB3IP, TIMM21,
MAD2L2, USH1C

Gene set: Paraventricular hypothalamic nucleus, parvicellular division, medial parvicellular part, dorsal zone
